Organism: Homo sapiens
Source: Harmonizome dataset COMPARTMENTS Text-mining Protein Localization Evidence Scores
Set type: cellular component
Association: protein-cellular component associations from automated text-mining of biomedical literature
Measurement: association by text-mining

Genes (34):
- TBL3 (transducin beta like 3)
- TBL2 (transducin beta like 2)
- PXT1 (peroxisomal testis enriched protein 1)
- GNS (glucosamine (N-acetyl)-6-sulfatase)
- DPEP1 (dipeptidase 1)
- RHOA (ras homolog family member A)
- SHB (SH2 domain containing adaptor protein B)
- SEC23B (SEC23 homolog B, COPII component)
- RER1 (retention in endoplasmic reticulum sorting receptor 1)
- ENO3 (enolase 3)
- KCNAB2 (potassium voltage-gated channel subfamily A regulatory beta subunit 2)
- MED12 (mediator complex subunit 12)
- TMOD1 (tropomodulin 1)
- LHB (luteinizing hormone subunit beta)
- OBSCN (obscurin, cytoskeletal calmodulin and titin-interacting RhoGEF)
- DST (dystonin)
- CAPNS1 (calpain small subunit 1)
- RIPK4 (receptor interacting serine/threonine kinase 4)
- MYLK3 (myosin light chain kinase 3)
- MYOM2 (myomesin 2)
- TPM1 (tropomyosin 1)
- GSN (gelsolin)
- NPPA (natriuretic peptide A)
- TTN (titin)
- KLF4 (KLF transcription factor 4)
- CTSS (cathepsin S)
- SLC4A1 (solute carrier family 4 member 1 (Diego blood group))
- TYRO3 (TYRO3 protein tyrosine kinase)
- GAA (alpha glucosidase)
- EPO (erythropoietin)
- CXCL10 (C-X-C motif chemokine ligand 10)
- PFKM (phosphofructokinase, muscle)
- FTL (ferritin light chain)
- FTH1 (ferritin heavy chain 1)

Gene list: h zone
A relatively pale zone traversing the center of the A band of a sarcomere, visible in relaxed muscle fibers; consists of the central portion of thick (myosin) filaments that are not overlapped by thin (actin) filaments. (Gene Ontology, GO_0031673)
